Organism: Homo sapiens
Source: Enrichr library DisGeNET
Set type: genes associated with a disease
Resource: https://www.disgenet.org

Genes (15):
C19orf12, TECPR2, PLB1, PLA2G4A, FTL, NAGA, PANK1, IL6, PLA2G1B, YWHAZ, NALCN, PANK2, FA2H, PLA2G6, ATP13A2

Gene set: Infantile Neuroaxonal Dystrophy
